# steroid biosynthetic process

Organism: Gallus gallus
Source: Gene Ontology annotations
Aspect: biological process
Evidence codes: IBA biological aspect of ancestor; IEA electronic annotation

The chemical reactions and pathways resulting in the formation of steroids, compounds with a 1,2,cyclopentanoperhydrophenanthrene nucleus; includes de novo formation and steroid interconversion by modification.

Genes annotated directly (4):
- STAR (steroidogenic acute regulatory protein): involved in, IEA; IBA
- LOC112532644 (steroidogenic acute regulatory protein, mitochondrial-like): involved in, IEA; IBA
- FDXR (ferredoxin reductase): involved in, IBA
- HSD17B3 (hydroxysteroid 17-beta dehydrogenase 3): involved in, IBA

Genes annotated directly: involved in, IEA (12):
- SDR42E2B (short chain dehydrogenase/reductase family 42E, member 2B)
- NSDHL (NAD(P) dependent steroid dehydrogenase-like)
- CYP21A1 (cytochrome P450 family 21 subfamily A member 2)
- CYP17A1 (cytochrome P450 family 17 subfamily A member 1)
- SDR42E1 (short chain dehydrogenase/reductase family 42E, member 1)
- DHRS11 (dehydrogenase/reductase 11)
- FDFT1 (farnesyl-diphosphate farnesyltransferase 1)
- SDR42E2 (short chain dehydrogenase/reductase family 42E, member 2)
- HSD3B7L (hydroxy-delta-5-steroid dehydrogenase, 3 beta- and steroid delta-isomerase 7 like)
- HSD3B1 (hydroxy-delta-5-steroid dehydrogenase, 3 beta- and steroid delta-isomerase 1)
- LMBR1 (limb development membrane protein 1)
- CYP51A1 (cytochrome P450 family 51 subfamily A member 1)

Further genes annotated to more specific terms (28):
ARV1, CACNA1H, CH25H, CYP11A1, CYP19A1, CYP24A1, CYP27A1, CYP27C1, CYP2R1, DHCR24, DHCR7, FDPS, HMGCS1, HSD17B1, HSD17B12, HSD17B2, HSD17B7, INSIG1, INSIG2, LBR, MED1, MSMO1, MVK, PMVK, RDH8L2,
SC5D, SQLE, SRD5A2

Identifier: GO:0006694
Synonyms: steroid anabolism; steroid biosynthesis; steroid formation; steroid synthesis; steroidogenesis
Parent terms: is a steroid metabolic process; is a lipid biosynthetic process
Child terms with annotated genes: sterol biosynthetic process (17); vitamin D biosynthetic process (3); testosterone biosynthetic process (1); steroid hormone biosynthetic process (18)
